Organism: Arabidopsis thaliana
Source: AGRIS AtRegNet (part 1 of 2)

DAP-seq targets, PMID 27203113 (4531):
4CL1, 4CL5, 5PTase14, A/N-InvD, A/N-InvF, AAE12, AAE15, AAE18, AAE2, AAO2, AAP1, AAP2, AAP3, AAP4, AAP5, AAT, ABAP1, ABC4, ABCA11, ABCA3, ABCA4, ABCA5, ABCA8, ABCB1, ABCB14,
ABCB16, ABCB17, ABCB18, ABCB2, ABCB22, ABCB7, ABCB9, ABCC10, ABCC3, ABCC4, ABCC6, ABCD2, ABCE3, ABCF1, ABCG1, ABCG11, ABCG15, ABCG16, ABCG17, ABCG18, ABCG19, ABCG22, ABCG23, ABCG31, ABCG33,
ABCG38, ABCG39, ABCG4, ABCG40, ABCG42, ABCG8, ABCG9, ABCI15, ABO6, ACA8, ACA9, ACBP1, ACC2, ACHT3, ACO2, ACOS5, ACR5, ACR7, ACS, ACS11, ACS4, ACS5, ACS7, ACS8, ACT12,
ACX1, ADH1, ADK, ADR1-L2, AE7, AFB2, AFP2, AGB1, AGK2, AGL103, AGL18, AGL23, AGL49, AGL50, AGL82, AGL93, AGL94, AGL97, AGO3, AGO5, AGO7, AGP24, AGP3, AGP41, AGP5,
AGT, AIR3, AIRP1, AK-HSDH II, AKN2, AL3, AL7, ALA1, ALA3, ALDH2B4, ALDH3F1, ALDH3H1, ALDH5F1, ALE1, ALMT6, ALN, ALPHA DOX2, ALY1, AMS, AMT1;2, AMT1;4, AMY1, AMY3, ANAC026, ANAC087,
ANN5, ANX2, AO1, AOR, AOS, AOX1A, AOX1B, AOX1C, AP19, AP4.3A, APD4, APE2, APEM9, APRR4, APS2, APT5, APX3, APX6, AR781, ARA4, ARAB-1, ARAD2, ARCK1, ARD3, ARG1,
ARI13, ARI16, ARI5, ARI6, ARK2, ARO1, ARO3, ARP, ARP2, ARPC1B, ARR11, ARV1, ARV2, ASA1, ASHH1, ASHR2, ASP1, ASP2, ASY2, AT1G01130, AT1G01150, AT1G01390, AT1G01630, AT1G01640, AT1G01725,
AT1G01770, AT1G01980, AT1G02080, AT1G02110, AT1G02150, AT1G02330, AT1G02350, AT1G02470, AT1G02540, AT1G02590, AT1G02630, AT1G02650, AT1G02670, AT1G02700, AT1G03010, AT1G03050, AT1G03103, AT1G03390, AT1G03440, AT1G03620, AT1G03640, AT1G03660, AT1G03830, AT1G03990, AT1G04360,
AT1G04390, AT1G04470, AT1G04500, AT1G04540, AT1G04670, AT1G04810, AT1G04890, AT1G04910, AT1G05030, AT1G05240, AT1G05320, AT1G05330, AT1G05350, AT1G05577, AT1G05615, AT1G05670, AT1G05675, AT1G05700, AT1G05720, AT1G05835, AT1G05920, AT1G05930, AT1G06030, AT1G06148, AT1G06330,
AT1G06340, AT1G06650, AT1G06700, AT1G06750, AT1G06860, AT1G06923, AT1G07050, AT1G07160, AT1G07190, AT1G07460, AT1G07500, AT1G07520, AT1G07550, AT1G07850, AT1G08040, AT1G08210, AT1G08400, AT1G08592, AT1G08790, AT1G08890, AT1G09060, AT1G09110, AT1G09170, AT1G09370, AT1G09410,
AT1G09421, AT1G09680, AT1G09812, AT1G09820, AT1G09880, AT1G09980, AT1G10020, AT1G10140, AT1G10330, AT1G10385, AT1G10585, AT1G10586, AT1G10610, AT1G10730, AT1G10810, AT1G10880, AT1G11070, AT1G11160, AT1G11330, AT1G11440, AT1G11482, AT1G11540, AT1G11608, AT1G11690, AT1G11770,
AT1G12120, AT1G12150, AT1G12244, AT1G12500, AT1G12540, AT1G12855, AT1G12870, AT1G13200, AT1G13230, AT1G13240, AT1G13310, AT1G13370, AT1G13485, AT1G13670, AT1G13760, AT1G13920, AT1G14070, AT1G14160, AT1G14220, AT1G14250, AT1G14260, AT1G14315, AT1G14340, AT1G14686, AT1G14688,
AT1G14780, AT1G15060, AT1G15125, AT1G15385, AT1G15530, AT1G15740, AT1G15850, AT1G15900, AT1G15970, AT1G16320, AT1G16750, AT1G16770, AT1G16905, AT1G16950, AT1G16960, AT1G17010, AT1G17160, AT1G17345, AT1G17400, AT1G17410, AT1G17430, AT1G17495, AT1G17540, AT1G17620, AT1G17780,
AT1G17820, AT1G17910, AT1G17960, AT1G18120, AT1G18191, AT1G18382, AT1G18420, AT1G18470, AT1G18490, AT1G18540, AT1G18740, AT1G18871, AT1G18960, AT1G18990, AT1G19020, AT1G19040, AT1G19086, AT1G19160, AT1G19260, AT1G19290, AT1G19390, AT1G19410, AT1G19485, AT1G19560, AT1G19650,
AT1G19690, AT1G19835, AT1G20180, AT1G20220, AT1G20320, AT1G20360, AT1G20520, AT1G20670, AT1G20735, AT1G20740, AT1G20750, AT1G20790, AT1G20795, AT1G20800, AT1G20810, AT1G20880, AT1G20920, AT1G21070, AT1G21320, AT1G21330, AT1G21340, AT1G21480, AT1G21520, AT1G21528, AT1G21730,
AT1G21866, AT1G21950, AT1G21990, AT1G22100, AT1G22160, AT1G22230, AT1G22420, AT1G22490, AT1G22550, AT1G22570, AT1G22885, AT1G23000, AT1G23037, AT1G23040, AT1G23149, AT1G23150, AT1G23200, AT1G23205, AT1G23270, AT1G23280, AT1G23390, AT1G23410, AT1G23440, AT1G23560, AT1G23570,
AT1G23770, AT1G23790, AT1G23830, AT1G23840, AT1G24060, AT1G24212, AT1G24220, AT1G24230, AT1G24270, AT1G24320, AT1G24420, AT1G24430, AT1G25300, AT1G25370, AT1G25530, AT1G25570, AT1G26140, AT1G26200, AT1G26390, AT1G26410, AT1G26500, AT1G26680, AT1G26730, AT1G26790, AT1G26797,
AT1G26911, AT1G26970, AT1G27050, AT1G27260, AT1G27270, AT1G27420, AT1G27461, AT1G27490, AT1G27660, AT1G27690, AT1G27890, AT1G27930, AT1G28020, AT1G28030, AT1G28090, AT1G28100, AT1G28180, AT1G28307, AT1G28310, AT1G28327, AT1G28570, AT1G28580, AT1G28590, AT1G28591, AT1G28600,
AT1G28610, AT1G28650, AT1G28660, AT1G28685, AT1G29025, AT1G29080, AT1G29090, AT1G29100, AT1G29475, AT1G29480, AT1G29560, AT1G29570, AT1G29640, AT1G29715, AT1G29720, AT1G29740, AT1G29785, AT1G30050, AT1G30080, AT1G30130, AT1G30160, AT1G30170, AT1G30180, AT1G30190, AT1G30282,
AT1G30340, AT1G30660, AT1G30680, AT1G30710, AT1G30755, AT1G30780, AT1G30814, AT1G30860, AT1G30880, AT1G30910, AT1G30925, AT1G30935, AT1G30945, AT1G31050, AT1G31080, AT1G31093, AT1G31300, AT1G31520, AT1G31530, AT1G31550, AT1G31620, AT1G31660, AT1G31720, AT1G31760, AT1G31870,
AT1G31935, AT1G32140, AT1G32160, AT1G32172, AT1G32190, AT1G32250, AT1G32337, AT1G32360, AT1G32410, AT1G32470, AT1G32700, AT1G32880, AT1G32910, AT1G32920, AT1G32970, AT1G33020, AT1G33030, AT1G33160, AT1G33250, AT1G33320, AT1G33420, AT1G33490, AT1G33550, AT1G33700, AT1G33740,
AT1G33760, AT1G33813, AT1G33820, AT1G33840, AT1G33890, AT1G33930, AT1G33950, AT1G34050, AT1G34110, AT1G34420, AT1G34490, AT1G34500, AT1G34530, AT1G34660, AT1G35130, AT1G35220, AT1G35320, AT1G35330, AT1G35350, AT1G35420, AT1G35480, AT1G35516, AT1G35535, AT1G35630, AT1G35790,
AT1G35820, AT1G35880, AT1G36110, AT1G36220, AT1G36230, AT1G36330, AT1G36420, AT1G36622, AT1G36730, AT1G36732, AT1G36770, AT1G36880, AT1G36890, AT1G36925, AT1G36927, AT1G37012, AT1G37030, AT1G37035, AT1G37090, AT1G38430, AT1G40470, AT1G41746, AT1G41760, AT1G41810, AT1G41820,
AT1G41840, AT1G41850, AT1G42150, AT1G42240, AT1G42480, AT1G42852, AT1G43020, AT1G43030, AT1G43040, AT1G43140, AT1G43580, AT1G43600, AT1G43610, AT1G43630, AT1G43775, AT1G43781, AT1G43835, AT1G43895, AT1G43900, AT1G43910, AT1G43997, AT1G44080, AT1G44160, AT1G44382, AT1G44790,
AT1G44830, AT1G44940, AT1G44960, AT1G45015, AT1G45545, AT1G45760, AT1G46840, AT1G47265, AT1G47300, AT1G47320, AT1G47350, AT1G47380, AT1G47390, AT1G47395, AT1G47400, AT1G47450, AT1G47530, AT1G47570, AT1G47578, AT1G47625, AT1G47680, AT1G47830, AT1G48090, AT1G48195, AT1G48230,
AT1G48400, AT1G48405, AT1G48510, AT1G48625, AT1G48670, AT1G48700, AT1G48800, AT1G48810, AT1G49015, AT1G49110, AT1G49150, AT1G49170, AT1G49280, AT1G49350, AT1G49390, AT1G49450, AT1G49470, AT1G49610, AT1G49730, AT1G49750, AT1G49790, AT1G49832, AT1G49870, AT1G49975, AT1G50080,
AT1G50100, AT1G50190, AT1G50220, AT1G50330, AT1G50390, AT1G50450, AT1G50630, AT1G50670, AT1G50680, AT1G50732, AT1G50810, AT1G50890, AT1G51000, AT1G51040, AT1G51210, AT1G51410, AT1G51440, AT1G51620, AT1G51670, AT1G51790, AT1G51802, AT1G51840, AT1G51890, AT1G51900, AT1G52087,
AT1G52100, AT1G52190, AT1G52210, AT1G52220, AT1G52315, AT1G52330, AT1G52450, AT1G52560, AT1G52565, AT1G52780, AT1G52857, AT1G53010, AT1G53200, AT1G53330, AT1G53430, AT1G53440, AT1G53543, AT1G53550, AT1G53625, AT1G53690, AT1G53705, AT1G53810, AT1G54010, AT1G54035, AT1G54280,
AT1G54550, AT1G54920, AT1G54950, AT1G54985, AT1G55030, AT1G55035, AT1G55070, AT1G55210, AT1G55230, AT1G55365, AT1G55450, AT1G55604, AT1G55660, AT1G55880, AT1G55928, AT1G56030, AT1G56040, AT1G56100, AT1G56120, AT1G56130, AT1G56145, AT1G56210, AT1G56230, AT1G56612, AT1G56710,
AT1G56720, AT1G57565, AT1G57580, AT1G57660, AT1G57690, AT1G57720, AT1G57740, AT1G57790, AT1G58007, AT1G58050, AT1G58070, AT1G58090, AT1G58120, AT1G58122, AT1G58150, AT1G58248, AT1G58310, AT1G58400, AT1G58410, AT1G58643, AT1G59406, AT1G59453, AT1G59550, AT1G59660, AT1G59850,
AT1G59860, AT1G60010, AT1G60060, AT1G60130, AT1G60240, AT1G60300, AT1G60340, AT1G60380, AT1G60750, AT1G60835, AT1G61065, AT1G61270, AT1G61310, AT1G61330, AT1G61500, AT1G61575, AT1G61600, AT1G61610, AT1G61640, AT1G61660, AT1G61740, AT1G61880, AT1G62160, AT1G62170, AT1G62290,
AT1G62320, AT1G62510, AT1G62550, AT1G62660, AT1G62820, AT1G62935, AT1G62950, AT1G63100, AT1G63105, AT1G63170, AT1G63220, AT1G63360, AT1G63490, AT1G63530, AT1G63550, AT1G63600, AT1G63660, AT1G63860, AT1G63870, AT1G63960, AT1G64065, AT1G64107, AT1G64270, AT1G64290, AT1G64295,
AT1G64330, AT1G64340, AT1G64540, AT1G64560, AT1G64600, AT1G64620, AT1G64830, AT1G64840, AT1G65010, AT1G65032, AT1G65140, AT1G65170, AT1G65220, AT1G65385, AT1G65500, AT1G65510, AT1G65560, AT1G65875, AT1G65920, AT1G66000, AT1G66060, AT1G66130, AT1G66180, AT1G66210, AT1G66235,
AT1G66460, AT1G66780, AT1G66820, AT1G66830, AT1G66855, AT1G66870, AT1G66910, AT1G67050, AT1G67240, AT1G67270, AT1G67390, AT1G67455, AT1G67520, AT1G67570, AT1G67650, AT1G67855, AT1G67856, AT1G67900, AT1G68220, AT1G68330, AT1G68620, AT1G68735, AT1G68780, AT1G68820, AT1G68850,
AT1G68905, AT1G69080, AT1G69110, AT1G69130, AT1G69150, AT1G69160, AT1G69480, AT1G69550, AT1G69572, AT1G69580, AT1G69840, AT1G70120, AT1G70250, AT1G70380, AT1G70480, AT1G70550, AT1G70820, AT1G70880, AT1G70950, AT1G70970, AT1G71015, AT1G71200, AT1G71350, AT1G71370, AT1G71940,
AT1G72100, AT1G72180, AT1G72430, AT1G72460, AT1G72620, AT1G72690, AT1G72760, AT1G72780, AT1G72800, AT1G72900, AT1G72940, AT1G73340, AT1G73490, AT1G73750, AT1G73850, AT1G73950, AT1G74410, AT1G74870, AT1G75260, AT1G75261, AT1G75290, AT1G75460, AT1G75530, AT1G75710, AT1G75770,
AT1G76190, AT1G76290, AT1G76360, AT1G76460, AT1G76600, AT1G76670, AT1G76700, AT1G76705, AT1G76892, AT1G77020, AT1G77095, AT1G77260, AT1G77270, AT1G77460, AT1G77480, AT1G77610, AT1G77730, AT1G77746, AT1G77750, AT1G77885, AT1G77932, AT1G78040, AT1G78070, AT1G78110, AT1G78190,
AT1G78210, AT1G78400, AT1G78520, AT1G78720, AT1G78750, AT1G78840, AT1G78915, AT1G78940, AT1G78990, AT1G79030, AT1G79620, AT1G80120, AT1G80130, AT1G80150, AT1G80320, AT1G80540, AT1G80570, AT1G80831, AT1G80950, AT2G01023, AT2G01275, AT2G01680, AT2G01780, AT2G01790, AT2G01810,
AT2G01820, AT2G01920, AT2G02030, AT2G02290, AT2G02400, AT2G02430, AT2G02660, AT2G02890, AT2G02900, AT2G03010, AT2G03080, AT2G03130, AT2G03200, AT2G03490, AT2G03500, AT2G03505, AT2G03565, AT2G03915, AT2G03972, AT2G04050, AT2G04063, AT2G04066, AT2G04070, AT2G04080, AT2G04150,
AT2G04180, AT2G04220, AT2G04250, AT2G04420, AT2G04690, AT2G04810, AT2G04820, AT2G04840, AT2G04940, AT2G05060, AT2G05110, AT2G05115, AT2G05120, AT2G05360, AT2G05420, AT2G05500, AT2G05550, AT2G05580, AT2G05760, AT2G05790, AT2G05980, AT2G06060, AT2G06260, AT2G06480, AT2G06560,
AT2G06908, AT2G06920, AT2G06950, AT2G06980, AT2G07210, AT2G07213, AT2G07362, AT2G07420, AT2G07550, AT2G07700, AT2G08986, AT2G09800, AT2G09994, AT2G10220, AT2G10230, AT2G10280, AT2G10300, AT2G10440, AT2G10510, AT2G10530, AT2G10589, AT2G10610, AT2G10617, AT2G10710, AT2G10790,
AT2G10800, AT2G10802, AT2G10810, AT2G11620, AT2G11630, AT2G11650, AT2G11720, AT2G11778, AT2G11820, AT2G11950, AT2G11970, AT2G12040, AT2G12320, AT2G12400, AT2G13115, AT2G13116, AT2G13128, AT2G13230, AT2G13272, AT2G13274, AT2G13460, AT2G13630, AT2G13700, AT2G13890, AT2G14080,
AT2G14090, AT2G14200, AT2G14220, AT2G14535, AT2G14830, AT2G14930, AT2G15045, AT2G15380, AT2G15670, AT2G15765, AT2G15815, AT2G15850, AT2G16010, AT2G16050, AT2G16210, AT2G16230, AT2G16310, AT2G16380, AT2G16520, AT2G16730, AT2G16750, AT2G16760, AT2G16810, AT2G16840, AT2G16895,
AT2G17010, AT2G17043, AT2G17050, AT2G17060, AT2G17150, AT2G17160, AT2G17170, AT2G17340, AT2G17490, AT2G17740, AT2G17940, AT2G18140, AT2G18150, AT2G18190, AT2G18193, AT2G18330, AT2G18340, AT2G18480, AT2G18540, AT2G18721, AT2G18770, AT2G18860, AT2G18917, AT2G19090, AT2G19100,
AT2G19200, AT2G19210, AT2G19220, AT2G19230, AT2G19420, AT2G19582, AT2G19610, AT2G19660, AT2G19870, AT2G19890, AT2G19910, AT2G19960, AT2G20030, AT2G20270, AT2G20350, AT2G20420, AT2G20450, AT2G20465, AT2G20500, AT2G20625, AT2G20690, AT2G20720, AT2G20970, AT2G21200, AT2G21220,
AT2G21385, AT2G21465, AT2G21500, AT2G21510, AT2G21520, AT2G21630, AT2G21640, AT2G21680, AT2G21720, AT2G21780, AT2G21895, AT2G22335, AT2G22360, AT2G22460, AT2G22795, AT2G23210, AT2G23270, AT2G23400, AT2G23700, AT2G23790, AT2G23834, AT2G23870, AT2G24140, AT2G24165, AT2G24250,
AT2G24255, AT2G24340, AT2G24370, AT2G24410, AT2G24460, AT2G24510, AT2G24560, AT2G24680, AT2G24700, AT2G24761, AT2G24791, AT2G25185, AT2G25200, AT2G25220, AT2G25250, AT2G25360, AT2G25380, AT2G25605, AT2G25760, AT2G25790, AT2G25975, AT2G26130, AT2G26135, AT2G26390, AT2G26440,
AT2G26450, AT2G26680, AT2G26692, AT2G26780, AT2G26790, AT2G26800, AT2G26850, AT2G26920, AT2G27060, AT2G27280, AT2G27310, AT2G27505, AT2G27540, AT2G27700, AT2G27750, AT2G27770, AT2G27790, AT2G27900, AT2G27930, AT2G27980, AT2G28060, AT2G28085, AT2G28090, AT2G28105, AT2G28130,
AT2G28200, AT2G28270, AT2G28315, AT2G28390, AT2G28590, AT2G28690, AT2G28720, AT2G28725, AT2G28770, AT2G28970, AT2G29010, AT2G29070, AT2G29180, AT2G29220, AT2G29250, AT2G29300, AT2G29360, AT2G29520, AT2G29620, AT2G29670, AT2G29770, AT2G29780, AT2G29790, AT2G29800, AT2G29810,
AT2G29820, AT2G29910, AT2G29930, AT2G29995, AT2G30060, AT2G30090, AT2G30105, AT2G30115, AT2G30220, AT2G30300, AT2G30310, AT2G30430, AT2G30550, AT2G30740, AT2G30942, AT2G31035, AT2G31050, AT2G31335, AT2G31410, AT2G31550, AT2G31710, AT2G31720, AT2G31862, AT2G32130, AT2G32235,
AT2G32350, AT2G32500, AT2G32550, AT2G32710, AT2G32730, AT2G32750, AT2G32820, AT2G32905, AT2G33000, AT2G33160, AT2G33180, AT2G33200, AT2G33320, AT2G33420, AT2G34000, AT2G34020, AT2G34080, AT2G34224, AT2G34238, AT2G34280, AT2G34355, AT2G34360, AT2G34380, AT2G34610, AT2G34655,
AT2G34750, AT2G34820, AT2G34890, AT2G35430, AT2G35470, AT2G35570, AT2G35580, AT2G35585, AT2G35615, AT2G35859, AT2G35945, AT2G36130, AT2G36355, AT2G36571, AT2G36650, AT2G36670, AT2G36690, AT2G36700, AT2G36916, AT2G36940, AT2G36980, AT2G37070, AT2G37310, AT2G37370, AT2G37470,
AT2G37820, AT2G38090, AT2G38150, AT2G38152, AT2G38180, AT2G38250, AT2G38350, AT2G38450, AT2G38500, AT2G38570, AT2G38590, AT2G38823, AT2G38920, AT2G38950, AT2G39000, AT2G39300, AT2G39490, AT2G39650, AT2G39690, AT2G39850, AT2G39851, AT2G39860, AT2G39980, AT2G40116, AT2G40130,
AT2G40350, AT2G40360, AT2G40390, AT2G40680, AT2G40910, AT2G40990, AT2G41342, AT2G41415, AT2G41451, AT2G41473, AT2G41480, AT2G41780, AT2G41790, AT2G41910, AT2G41920, AT2G41970, AT2G42310, AT2G42330, AT2G42450, AT2G42460, AT2G42470, AT2G42550, AT2G42730, AT2G42900, AT2G42990,
AT2G43120, AT2G43220, AT2G43230, AT2G43270, AT2G43700, AT2G43740, AT2G43860, AT2G43871, AT2G43890, AT2G43960, AT2G44070, AT2G44230, AT2G44370, AT2G44380, AT2G44390, AT2G44500, AT2G44580, AT2G44710, AT2G44830, AT2G44930, AT2G44940, AT2G44995, AT2G45040, AT2G45220, AT2G45300,
AT2G45530, AT2G45590, AT2G45630, AT2G45720, AT2G45750, AT2G45820, AT2G45840, AT2G45850, AT2G45920, AT2G45930, AT2G46140, AT2G46190, AT2G46230, AT2G46308, AT2G46493, AT2G46494, AT2G46550, AT2G47010, AT2G47560, AT2G47670, AT2G48030, AT3G01030, AT3G01060, AT3G01085, AT3G01270,
AT3G01311, AT3G01322, AT3G01324, AT3G01430, AT3G01513, AT3G01705, AT3G01750, AT3G01760, AT3G01810, AT3G01880, AT3G01890, AT3G02080, AT3G02100, AT3G02250, AT3G02280, AT3G02590, AT3G03000, AT3G03510, AT3G03670, AT3G03680, AT3G03870, AT3G03920, AT3G03940, AT3G04000, AT3G04150,
AT3G04200, AT3G04220, AT3G04660, AT3G04715, AT3G04960, AT3G04980, AT3G05130, AT3G05190, AT3G05327, AT3G05390, AT3G05440, AT3G05450, AT3G05460, AT3G05470, AT3G05600, AT3G05640, AT3G05746, AT3G05770, AT3G05810, AT3G05858, AT3G06090, AT3G06210, AT3G06280, AT3G06335, AT3G06390,
AT3G06470, AT3G06520, AT3G06530, AT3G06630, AT3G06640, AT3G07000, AT3G07070, AT3G07195, AT3G07230, AT3G07310, AT3G07620, AT3G07810, AT3G07820, AT3G07840, AT3G08520, AT3G09020, AT3G09032, AT3G09130, AT3G09180, AT3G09375, AT3G09550, AT3G09915, AT3G09930, AT3G10320, AT3G10350,
AT3G10430, AT3G10590, AT3G10680, AT3G10750, AT3G10820, AT3G10930, AT3G11180, AT3G11280, AT3G11300, AT3G11320, AT3G11405, AT3G11620, AT3G11673, AT3G11773, AT3G11825, AT3G12030, AT3G12210, AT3G12420, AT3G12710, AT3G12775, AT3G12850, AT3G12915, AT3G12977, AT3G13010, AT3G13040,
AT3G13130, AT3G13228, AT3G13229, AT3G13432, AT3G13480, AT3G13590, AT3G13594, AT3G13760, AT3G13800, AT3G13882, AT3G13900, AT3G13910, AT3G13980, AT3G14060, AT3G14120, AT3G14170, AT3G14250, AT3G14452, AT3G14480, AT3G14520, AT3G14760, AT3G14960, AT3G14970, AT3G15040, AT3G15110,
AT3G15240, AT3G15330, AT3G15700, AT3G15720, AT3G15860, AT3G15960, AT3G16180, AT3G16350, AT3G16370, AT3G16415, AT3G16510, AT3G16555, AT3G16600, AT3G16650, AT3G16851, AT3G16880, AT3G17070, AT3G17155, AT3G17265, AT3G17270, AT3G17520, AT3G17540, AT3G17550, AT3G17890, AT3G18050,
AT3G18310, AT3G18410, AT3G18530, AT3G18620, AT3G18640, AT3G18840, AT3G18870, AT3G18900, AT3G18950, AT3G19085, AT3G19120, AT3G19200, AT3G19230, AT3G19274, AT3G19320, AT3G19340, AT3G19410, AT3G19508, AT3G19595, AT3G19620, AT3G19680, AT3G19940, AT3G20160, AT3G20200, AT3G20220,
AT3G20541, AT3G20720, AT3G20800, AT3G20975, AT3G20980, AT3G20990, AT3G21010, AT3G21080, AT3G21130, AT3G21330, AT3G21338, AT3G21620, AT3G21755, AT3G22030, AT3G22350, AT3G22410, AT3G22723, AT3G22770, AT3G22810, AT3G22910, AT3G22945, AT3G22961, AT3G23040, AT3G23190, AT3G23350,
AT3G23370, AT3G23420, AT3G23510, AT3G23530, AT3G23540, AT3G23570, AT3G23685, AT3G23770, AT3G23930, AT3G23950, AT3G24100, AT3G24150, AT3G24210, AT3G24216, AT3G24230, AT3G24250, AT3G24332, AT3G24420, AT3G24460, AT3G24490, AT3G24530, AT3G24675, AT3G24690, AT3G24780, AT3G25090,
AT3G25130, AT3G25200, AT3G25221, AT3G25225, AT3G25290, AT3G25510, AT3G25550, AT3G25600, AT3G25610, AT3G25670, AT3G25715, AT3G25727, AT3G25960, AT3G26100, AT3G26140, AT3G26235, AT3G26390, AT3G26470, AT3G26490, AT3G26550, AT3G26580, AT3G26612, AT3G26730, AT3G26820, AT3G26880,
AT3G26935, AT3G26950, AT3G27150, AT3G27327, AT3G27328, AT3G27400, AT3G27865, AT3G27880, AT3G27965, AT3G27968, AT3G28040, AT3G28193, AT3G28223, AT3G28321, AT3G28412, AT3G28420, AT3G28490, AT3G28560, AT3G28570, AT3G28580, AT3G28610, AT3G28770, AT3G28790, AT3G28918, AT3G28955,
AT3G28980, AT3G29050, AT3G29153, AT3G29156, AT3G29187, AT3G29220, AT3G29340, AT3G29431, AT3G29618, AT3G29635, AT3G29710, AT3G29720, AT3G29774, AT3G29776, AT3G29777, AT3G29786, AT3G29792, AT3G29800, AT3G30230, AT3G30280, AT3G30410, AT3G30630, AT3G30705, AT3G30716, AT3G30790,
AT3G30813, AT3G30834, AT3G30840, AT3G30841, AT3G30848, AT3G30852, AT3G31358, AT3G31950, AT3G31960, AT3G32050, AT3G32130, AT3G32387, AT3G32925, AT3G32930, AT3G33058, AT3G33118, AT3G33121, AT3G33130, AT3G33154, AT3G33163, AT3G33193, AT3G39230, AT3G42047, AT3G42090, AT3G42181,
AT3G42233, AT3G42256, AT3G42386, AT3G42390, AT3G42400, AT3G42430, AT3G42474, AT3G42550, AT3G42570, AT3G42656, AT3G42766, AT3G42792, AT3G42798, AT3G42800, AT3G42886, AT3G42890, AT3G42900, AT3G43090, AT3G43120, AT3G43170, AT3G43180, AT3G43220, AT3G43240, AT3G43251, AT3G43710,
AT3G43750, AT3G43760, AT3G43850, AT3G43930, AT3G43955, AT3G43970, AT3G44093, AT3G44100, AT3G44117, AT3G44205, AT3G44262, AT3G44330, AT3G44370, AT3G44390, AT3G44400, AT3G44510, AT3G44605, AT3G44620, AT3G44713, AT3G44765, AT3G44770, AT3G44780, AT3G44800, AT3G44840, AT3G44970,
AT3G45095, AT3G45120, AT3G45220, AT3G45253, AT3G45310, AT3G45330, AT3G45390, AT3G45460, AT3G45470, AT3G45480, AT3G45510, AT3G45525, AT3G45540, AT3G45560, AT3G45577, AT3G45670, AT3G45680, AT3G45710, AT3G45730, AT3G45760, AT3G45790, AT3G45800, AT3G45935, AT3G45965, AT3G46070,
AT3G46260, AT3G46300, AT3G46360, AT3G46482, AT3G46540, AT3G46570, AT3G46700, AT3G46720, AT3G46730, AT3G46800, AT3G46840, AT3G46850, AT3G46870, AT3G46890, AT3G46901, AT3G46910, AT3G47030, AT3G47040, AT3G47210, AT3G47230, AT3G47330, AT3G47410, AT3G47660, AT3G47940, AT3G48220,
AT3G48390, AT3G48760, AT3G49140, AT3G49150, AT3G49270, AT3G49410, AT3G49520, AT3G49950, AT3G50150, AT3G50180, AT3G50230, AT3G50270, AT3G50280, AT3G50290, AT3G50295, AT3G50300, AT3G50340, AT3G50370, AT3G50376, AT3G50560, AT3G50610, AT3G50730, AT3G50810, AT3G51190, AT3G51220,
AT3G51230, AT3G51400, AT3G51410, AT3G51670, AT3G51700, AT3G51760, AT3G51930, AT3G51950, AT3G52155, AT3G52330, AT3G52460, AT3G52490, AT3G52500, AT3G52510, AT3G52527, AT3G52530, AT3G52700, AT3G52830, AT3G52870, AT3G53040, AT3G53235, AT3G53400, AT3G53402, AT3G53490, AT3G53550,
AT3G53840, AT3G53980, AT3G54000, AT3G54060, AT3G54080, AT3G54100, AT3G54130, AT3G54804, AT3G55180, AT3G55550, AT3G55700, AT3G55720, AT3G55810, AT3G56060, AT3G56080, AT3G56180, AT3G56520, AT3G56600, AT3G56760, AT3G56830, AT3G56930, AT3G57250, AT3G57460, AT3G57540, AT3G57680,
AT3G57770, AT3G57790, AT3G57890, AT3G57958, AT3G58140, AT3G58165, AT3G58240, AT3G58260, AT3G58280, AT3G58300, AT3G58310, AT3G58330, AT3G58347, AT3G58410, AT3G58420, AT3G58430, AT3G58440, AT3G58730, AT3G58877, AT3G58920, AT3G58960, AT3G59070, AT3G59110, AT3G59120, AT3G59170,
AT3G59240, AT3G59250, AT3G59260, AT3G59340, AT3G59480, AT3G59680, AT3G59710, AT3G60060, AT3G60270, AT3G60470, AT3G60510, AT3G60560, AT3G60710, AT3G60960, AT3G60965, AT3G60972, AT3G61035, AT3G61300, AT3G61310, AT3G61330, AT3G61390, AT3G61680, AT3G61790, AT3G62010, AT3G62070,
AT3G62120, AT3G62370, AT3G62380, AT3G62430, AT3G62529, AT3G62620, AT3G62710, AT3G62850, AT3G63233, AT3G63320, AT3G63360, AT3G63510, AT4G00236, AT4G00315, AT4G00500, AT4G00600, AT4G00610, AT4G00695, AT4G00750, AT4G00780, AT4G00840, AT4G00920, AT4G01000, AT4G01023, AT4G01130,
AT4G01260, AT4G01355, AT4G01380, AT4G01570, AT4G01670, AT4G01960, AT4G02090, AT4G02100, AT4G02170, AT4G02465, AT4G02480, AT4G02650, AT4G02655, AT4G02660, AT4G02800, AT4G02880, AT4G02920, AT4G02950, AT4G03364, AT4G03370, AT4G03450, AT4G03620, AT4G03630, AT4G03816, AT4G03830,
AT4G03873, AT4G03914, AT4G03923, AT4G04170, AT4G04296, AT4G04380, AT4G04404, AT4G04410, AT4G04423, AT4G04480, AT4G04547, AT4G04680, AT4G04690, AT4G04925, AT4G04972, AT4G05040, AT4G05160, AT4G05260, AT4G05370, AT4G05470, AT4G05494, AT4G05497, AT4G05594, AT4G05600, AT4G06474

Transcription factor: NAC103 (AT5G64060)
